Organism: Homo sapiens
Source: Enrichr library DepMap WG CRISPR Screens Sanger CellLines 2019
Set type: genes whose CRISPR knockout reduces the fitness of a cancer cell line
Resource: https://depmap.org/

Genes (440):
ABHD17A ACIN1 ACO2 ACTR3 ADAR ADAT3 ADH5 AIFM1 AIRIM AK3 AK4 AKR1D1 AKR7A3 AKTIP ALG10B ALG13 AMD1 ANLN ANTXRL AP3S1 APIP ARHGAP11A ARHGEF38 ARHGEF7 ARL4A
ARMC10 ASCC3 ASH2L ATP5F1C ATP5MC1 ATP5MC2 ATP5PD ATP5PF ATP6V0E1 BAK1 BARD1 BCAP31 BIRC2 BNIP3 BOLA3 BRAP BRAT1 BTAF1 C19orf53 CACYBP CAD CAND1 CBX3 CCDC12 CCDC86
CCDC90B CCNB1 CCNC CDC25B CDCA5 CDIPT CDK2 CDK6 CEND1 CENPT CEP55 CFL1 CHCHD3 CHMP5 CHORDC1 CIAO2A CMC1 CMTR1 CNOT1 CNTNAP3B COPS3 COQ4 COX20 COX6B1 COX7C
COXFA4 CRIPTO CRLS1 CSTF1 CTAG1B CTPS1 CTU1 CUL1 CWC25 CXCL2 CXXC1 CYCS DAP DDA1 DDX1 DDX55 DEFB103B DHPS DHX33 DIAPH3 DIS3 DLD DNAAF10 DNAJB6 DOHH
DPAGT1 DPCD DPY30 DRD5 DSTN EAF1 EBPL EEF1G EFR3A EGFR EIF1AY EIF4E2 EIF4G2 ELOF1 ELP2 ELP5 ELP6 EMC1 EMC2 EMC3 EMC7 ENO1 ERCC6-PGBD3 ERCC6L ERGIC2
EXOC1 EXOC4 EXOSC1 FAR2 FCER1A FERMT3 FKBP9 FRG2C GAPDH GAR1 GCSH GEMIN2 GFM1 GFPT1 GNB1L GOLT1B GOT2 GPX4 GTF2H3 GTF2H4 GTF3C3 GTF3C5 GYPE H2AC12 H2AC4
H2BC12 HAPSTR1 HEPN1 HGS HIGD2A HMGCLL1 HNRNPA3 HNRNPM HSBP1 HSD17B7 HSP90AA1 HSP90B1 HYOU1 IDH3A IFNA21 IFNL2 IGLON5 IKBKG INTS10 INTS5 IPO9 IQCB1 IST1 ITGB1 KCTD10
KIAA1143 KIF14 KIF20A KNTC1 KRT83 KRTAP12-4 KRTAP19-6 KRTAP21-3 KRTAP5-5 LAGE3 LAMTOR2 LAMTOR4 LCE2B LENG8 LGALS9 LGALS9C LIAS LSM10 LSM12 LSM14A LYPLA1 MAP3K7 MARS2 MCPH1 MED12
MED29 METAP1 METTL15 MIOS MIS18A MIX23 MMS19 MOCS3 MPHOSPH6 MPHOSPH8 MRE11 MRPL10 MRPL17 MRPL18 MRPL20 MRPL23 MRPL28 MRPL32 MRPL37 MRPL4 MRPL41 MRPL44 MRPL45 MRPL46 MRPL50
MRPL51 MRPL55 MRPL57 MRPL58 MRPS18A MRPS18C MRPS33 MRPS34 MRPS35 MRPS5 MRPS6 MTG2 MTRF1L MVD MYBL2 MYH9 MYL12A MYL6 MYLIP NAA25 NACA NAE1 NASP NBAS NDOR1
NDUFAF1 NELFA NELFE NFYA NFYB NHLRC2 NOLC1 NOP2 NOP53 NOTCH2NLA NPL NRBF2 NSMCE3 NSMCE4A NT5DC1 NUP35 OGDH OIP5 OLA1 ORC3 ORC5 PA2G4 PAF1 PAPOLA PARL
PELO PERP PFDN1 PFN1 PGAM1 PGK1 PHF10 PIGY PIK3C3 PIK3R4 PKN2 PNISR PNKP POLR1D POLR1E POLR1G POTEG PPBP PPIE PPIL1 PPP2CA PRAC1 PRAMEF22 PRDM10 PRKACA
PRKAG1 PSMG1 PTMA PTMS PTPA RAB10 RAB1A RAD9B RAP1B RBM28 RBM48 RCN2 RELA REP15 RFC1 RFPL2 RFWD3 RGS13 RLIM RMI1 RNF103-CHMP3 RNF168 RPN1 RPN2 RPS19BP1
RRAGA RRAGC RRP36 RTCB RWDD4 SART1 SASS6 SDHD SERBP1 SFSWAP SHQ1 SKA3 SKAP2 SLC25A33 SLC25A38 SLC25A5 SLC2A1 SLC4A7 SMS SNRPA SNRPC SOCS5 SOFU1 SPNS1 SREK1IP1
SRF SRP14 SRPRB SSX5 STN1 STRADB STX4 STXBP3 SUCLA2 SUGT1 SUPT4H1 TAF1D TAF2 TAF5 TAF8 TAMM41 TBCC TBCE TBL1XR1 TCEAL9 TEAD1 TELO2 TFB2M TFDP1 THG1L
TIMM50 TIPARP TIPRL TLK2 TMEM230 TOE1 TOMM20 TPI1 TPRKB TRAIP TRAPPC13 TRMT11 TRMT6 TSEN2 TSEN34 TTC19 TTC4 TTF1 TUBG2 UBA3 UBE2H UBE2S UFC1 UGP2 UQCRB
UQCRC2 UQCRH URM1 UROD USE1 USP7 USP8 VBP1 VHL VMA12 VMA22 VPS26A VPS35 VPS37A VPS4A VPS4B VPS72 VTI1B WBP1 WDR24 WDR46 WDR55 WDR7 WDR73 WDR74
XPOT XRN1 YAP1 YWHAE ZFAND5 ZMAT2 ZMAT5 ZNF141 ZNF143 ZNF212 ZNF285 ZNF593 ZNF705D ZNF85 ZRSR2

Set: HSC-3
